TCF7L2 (transcription factor 7 like 2)
Homo sapiens, TransmiR v3, ChIP-seq

Level 1: binding at a predicted promoter (333):
hsa-let-7c, hsa-mir-1-1, hsa-mir-101-2, hsa-mir-10392, hsa-mir-10393, hsa-mir-10394, hsa-mir-10395, hsa-mir-10396a, hsa-mir-10396b, hsa-mir-10397, hsa-mir-10398, hsa-mir-10401, hsa-mir-10522, hsa-mir-10525, hsa-mir-10526, hsa-mir-10a, hsa-mir-11401, hsa-mir-1180, hsa-mir-1184-1, hsa-mir-1184-2, hsa-mir-1184-3, hsa-mir-1185-1, hsa-mir-1185-2, hsa-mir-1200, hsa-mir-12118,
hsa-mir-12127, hsa-mir-12128, hsa-mir-12129, hsa-mir-12130, hsa-mir-12136, hsa-mir-1243, hsa-mir-1248, hsa-mir-1252, hsa-mir-1255a, hsa-mir-125b-1, hsa-mir-125b-2, hsa-mir-1263, hsa-mir-1271, hsa-mir-1277, hsa-mir-128-1, hsa-mir-1284, hsa-mir-129-2, hsa-mir-1293, hsa-mir-1301, hsa-mir-1302-10, hsa-mir-1302-2, hsa-mir-1302-3, hsa-mir-1302-9, hsa-mir-1305, hsa-mir-133a-2,
hsa-mir-146b, hsa-mir-153-2, hsa-mir-1538, hsa-mir-181c, hsa-mir-181d, hsa-mir-184, hsa-mir-191, hsa-mir-197, hsa-mir-198, hsa-mir-199b, hsa-mir-203b, hsa-mir-2355, hsa-mir-23a, hsa-mir-23b, hsa-mir-24-1, hsa-mir-24-2, hsa-mir-2467, hsa-mir-26a-2, hsa-mir-27a, hsa-mir-27b, hsa-mir-29b-2, hsa-mir-29c, hsa-mir-30a, hsa-mir-31, hsa-mir-3124,
hsa-mir-3133, hsa-mir-3134, hsa-mir-3145, hsa-mir-3148, hsa-mir-3150b, hsa-mir-3152, hsa-mir-3154, hsa-mir-3155a, hsa-mir-3159, hsa-mir-3163, hsa-mir-3165, hsa-mir-3173, hsa-mir-3175, hsa-mir-3180-1, hsa-mir-3180-2, hsa-mir-3180-3, hsa-mir-3183, hsa-mir-3184, hsa-mir-3185, hsa-mir-3193, hsa-mir-3196, hsa-mir-3198-2, hsa-mir-3202-1, hsa-mir-340, hsa-mir-342,
hsa-mir-345, hsa-mir-346, hsa-mir-3605, hsa-mir-3619, hsa-mir-3622a, hsa-mir-3646, hsa-mir-3648-1, hsa-mir-3648-2, hsa-mir-3650, hsa-mir-3663, hsa-mir-3664, hsa-mir-3666, hsa-mir-3675, hsa-mir-3678, hsa-mir-3680-2, hsa-mir-3691, hsa-mir-371a, hsa-mir-372, hsa-mir-373, hsa-mir-378d-2, hsa-mir-378h, hsa-mir-381, hsa-mir-3913-1, hsa-mir-3913-2, hsa-mir-3921,
hsa-mir-3922, hsa-mir-3926-2, hsa-mir-3928, hsa-mir-3973, hsa-mir-3977, hsa-mir-425, hsa-mir-4256, hsa-mir-4260, hsa-mir-4276, hsa-mir-4291, hsa-mir-4310, hsa-mir-4312, hsa-mir-4317, hsa-mir-4319, hsa-mir-4323, hsa-mir-4418, hsa-mir-4425, hsa-mir-4429, hsa-mir-4437, hsa-mir-4440, hsa-mir-4441, hsa-mir-4442, hsa-mir-4444-1, hsa-mir-4465, hsa-mir-4466,
hsa-mir-4468, hsa-mir-4469, hsa-mir-4472-2, hsa-mir-4477a, hsa-mir-4486, hsa-mir-4488, hsa-mir-4503, hsa-mir-4505, hsa-mir-4508, hsa-mir-4511, hsa-mir-4526, hsa-mir-4529, hsa-mir-4530, hsa-mir-455, hsa-mir-4632, hsa-mir-4633, hsa-mir-4638, hsa-mir-4640, hsa-mir-4645, hsa-mir-466, hsa-mir-4660, hsa-mir-4663, hsa-mir-4668, hsa-mir-4669, hsa-mir-4672,
hsa-mir-4678, hsa-mir-4680, hsa-mir-4690, hsa-mir-4696, hsa-mir-4708, hsa-mir-4713, hsa-mir-4716, hsa-mir-4726, hsa-mir-4728, hsa-mir-4734, hsa-mir-4739, hsa-mir-4740, hsa-mir-4746, hsa-mir-4754, hsa-mir-4756, hsa-mir-4758, hsa-mir-4761, hsa-mir-4767, hsa-mir-4784, hsa-mir-4785, hsa-mir-4794, hsa-mir-4802, hsa-mir-4804, hsa-mir-484, hsa-mir-487b,
hsa-mir-4999, hsa-mir-5002, hsa-mir-5004, hsa-mir-5087, hsa-mir-5088, hsa-mir-5093, hsa-mir-510, hsa-mir-5188, hsa-mir-5190, hsa-mir-5191, hsa-mir-5192, hsa-mir-5194, hsa-mir-539, hsa-mir-544a, hsa-mir-548ac, hsa-mir-548aw, hsa-mir-548d-2, hsa-mir-548h-1, hsa-mir-548h-2, hsa-mir-548o, hsa-mir-548q, hsa-mir-548v, hsa-mir-549a, hsa-mir-551b, hsa-mir-5580,
hsa-mir-564, hsa-mir-568, hsa-mir-5688, hsa-mir-5690, hsa-mir-5696, hsa-mir-5702, hsa-mir-5703, hsa-mir-5705, hsa-mir-5707, hsa-mir-577, hsa-mir-595, hsa-mir-597, hsa-mir-601, hsa-mir-605, hsa-mir-606, hsa-mir-6072, hsa-mir-6073, hsa-mir-6074, hsa-mir-608, hsa-mir-6081, hsa-mir-6083, hsa-mir-612, hsa-mir-6124, hsa-mir-6129, hsa-mir-6134,
hsa-mir-615, hsa-mir-616, hsa-mir-617, hsa-mir-618, hsa-mir-621, hsa-mir-626, hsa-mir-629, hsa-mir-6504, hsa-mir-6505, hsa-mir-6506, hsa-mir-6511a-2, hsa-mir-6513, hsa-mir-6529, hsa-mir-655, hsa-mir-661, hsa-mir-670, hsa-mir-671, hsa-mir-6715b, hsa-mir-6719, hsa-mir-6721, hsa-mir-6724-1, hsa-mir-6724-3, hsa-mir-6724-4, hsa-mir-6730, hsa-mir-6731,
hsa-mir-6732, hsa-mir-6734, hsa-mir-6736, hsa-mir-6737, hsa-mir-6740, hsa-mir-6744, hsa-mir-6753, hsa-mir-6765, hsa-mir-6769b, hsa-mir-6770-2, hsa-mir-6772, hsa-mir-6773, hsa-mir-6775, hsa-mir-6782, hsa-mir-6785, hsa-mir-6787, hsa-mir-6796, hsa-mir-6799, hsa-mir-6800, hsa-mir-6813, hsa-mir-6814, hsa-mir-6815, hsa-mir-6821, hsa-mir-6833, hsa-mir-6835,
hsa-mir-6842, hsa-mir-6859-2, hsa-mir-6861, hsa-mir-6863, hsa-mir-6867, hsa-mir-6872, hsa-mir-6886, hsa-mir-7-1, hsa-mir-7-3, hsa-mir-711, hsa-mir-7150, hsa-mir-7161, hsa-mir-7704, hsa-mir-7844, hsa-mir-7845, hsa-mir-7846, hsa-mir-7854, hsa-mir-7973-1, hsa-mir-8055, hsa-mir-8063, hsa-mir-8066, hsa-mir-8072, hsa-mir-8076, hsa-mir-8079, hsa-mir-8082,
hsa-mir-885, hsa-mir-889, hsa-mir-9-3, hsa-mir-9718, hsa-mir-9851, hsa-mir-9898, hsa-mir-9986, hsa-mir-99a

Level 2: binding at a promoter supported by high-throughput data (324):
hsa-let-7a-2, hsa-let-7a-3, hsa-let-7b, hsa-let-7f-2, hsa-let-7i, hsa-mir-100, hsa-mir-103a-2, hsa-mir-107, hsa-mir-1226, hsa-mir-1228, hsa-mir-1229, hsa-mir-1231, hsa-mir-1236, hsa-mir-1244-1, hsa-mir-1254-1, hsa-mir-1255b-2, hsa-mir-1262, hsa-mir-1266, hsa-mir-1268b, hsa-mir-1273c, hsa-mir-1278, hsa-mir-1285-1, hsa-mir-1290, hsa-mir-1292, hsa-mir-1296,
hsa-mir-1302-11, hsa-mir-1303, hsa-mir-1304, hsa-mir-1306, hsa-mir-1307, hsa-mir-1322, hsa-mir-1343, hsa-mir-135b, hsa-mir-1469, hsa-mir-146a, hsa-mir-148a, hsa-mir-1539, hsa-mir-15b, hsa-mir-16-2, hsa-mir-17, hsa-mir-182, hsa-mir-183, hsa-mir-186, hsa-mir-18a, hsa-mir-1909, hsa-mir-1914, hsa-mir-1915, hsa-mir-194-1, hsa-mir-196a-1, hsa-mir-19a,
hsa-mir-19b-1, hsa-mir-203a, hsa-mir-20a, hsa-mir-21, hsa-mir-210, hsa-mir-215, hsa-mir-2276, hsa-mir-2277, hsa-mir-2278, hsa-mir-2909, hsa-mir-301a, hsa-mir-3064, hsa-mir-30b, hsa-mir-30c-1, hsa-mir-30d, hsa-mir-30e, hsa-mir-3115, hsa-mir-3121, hsa-mir-3122, hsa-mir-3128, hsa-mir-3130-2, hsa-mir-3136, hsa-mir-3140, hsa-mir-3142, hsa-mir-3146,
hsa-mir-3150a, hsa-mir-3160-1, hsa-mir-3179-1, hsa-mir-3179-4, hsa-mir-3189, hsa-mir-3192, hsa-mir-3199-2, hsa-mir-320b-2, hsa-mir-324, hsa-mir-33a, hsa-mir-3610, hsa-mir-3611, hsa-mir-3618, hsa-mir-3651, hsa-mir-3654, hsa-mir-3655, hsa-mir-3656, hsa-mir-3662, hsa-mir-3677, hsa-mir-3679, hsa-mir-3680-1, hsa-mir-375, hsa-mir-378j, hsa-mir-3912, hsa-mir-3916,
hsa-mir-3917, hsa-mir-3939, hsa-mir-3940, hsa-mir-3941, hsa-mir-3942, hsa-mir-3944, hsa-mir-423, hsa-mir-424, hsa-mir-4258, hsa-mir-4259, hsa-mir-4263, hsa-mir-4315-1, hsa-mir-4315-2, hsa-mir-4320, hsa-mir-4422, hsa-mir-4435-1, hsa-mir-4435-2, hsa-mir-4438, hsa-mir-4448, hsa-mir-4451, hsa-mir-4453, hsa-mir-4457, hsa-mir-4458, hsa-mir-4459, hsa-mir-4461,
hsa-mir-4470, hsa-mir-4479, hsa-mir-4482, hsa-mir-4485, hsa-mir-4500, hsa-mir-4504, hsa-mir-4506, hsa-mir-450a-1, hsa-mir-450a-2, hsa-mir-450b, hsa-mir-4512, hsa-mir-4515, hsa-mir-4517, hsa-mir-4523, hsa-mir-4534, hsa-mir-454, hsa-mir-4634, hsa-mir-4642, hsa-mir-4646, hsa-mir-4651, hsa-mir-4654, hsa-mir-4655, hsa-mir-4657, hsa-mir-4659a, hsa-mir-4664,
hsa-mir-4677, hsa-mir-4691, hsa-mir-4695, hsa-mir-4706, hsa-mir-4720, hsa-mir-4721, hsa-mir-4723, hsa-mir-4727, hsa-mir-4730, hsa-mir-4738, hsa-mir-4743, hsa-mir-4744, hsa-mir-4749, hsa-mir-4750, hsa-mir-4755, hsa-mir-4763, hsa-mir-4774, hsa-mir-4779, hsa-mir-4781, hsa-mir-4786, hsa-mir-4787, hsa-mir-4793, hsa-mir-4796, hsa-mir-4803, hsa-mir-499a,
hsa-mir-5000, hsa-mir-5001, hsa-mir-5003, hsa-mir-5009, hsa-mir-503, hsa-mir-5047, hsa-mir-5089, hsa-mir-5091, hsa-mir-5094, hsa-mir-5187, hsa-mir-542, hsa-mir-544b, hsa-mir-548al, hsa-mir-548aq, hsa-mir-548k, hsa-mir-548l, hsa-mir-548o-2, hsa-mir-548s, hsa-mir-553, hsa-mir-555, hsa-mir-556, hsa-mir-558, hsa-mir-5581, hsa-mir-5582, hsa-mir-5585,
hsa-mir-5586, hsa-mir-561, hsa-mir-562, hsa-mir-5689, hsa-mir-5692b, hsa-mir-5697, hsa-mir-5706, hsa-mir-578, hsa-mir-580, hsa-mir-581, hsa-mir-582, hsa-mir-584, hsa-mir-588, hsa-mir-591, hsa-mir-593, hsa-mir-600, hsa-mir-6070, hsa-mir-609, hsa-mir-6125, hsa-mir-614, hsa-mir-625, hsa-mir-628, hsa-mir-632, hsa-mir-635, hsa-mir-637,
hsa-mir-641, hsa-mir-647, hsa-mir-648, hsa-mir-6509, hsa-mir-6511a-1, hsa-mir-6512, hsa-mir-6514, hsa-mir-6515, hsa-mir-6516, hsa-mir-658, hsa-mir-659, hsa-mir-664a, hsa-mir-664b, hsa-mir-6717, hsa-mir-6728, hsa-mir-6733, hsa-mir-6735, hsa-mir-6741, hsa-mir-6743, hsa-mir-6747, hsa-mir-6748, hsa-mir-6749, hsa-mir-6750, hsa-mir-6751, hsa-mir-6752,
hsa-mir-6755, hsa-mir-6758, hsa-mir-6759, hsa-mir-6764, hsa-mir-6766, hsa-mir-6768, hsa-mir-6769a, hsa-mir-6770-1, hsa-mir-6770-3, hsa-mir-6776, hsa-mir-6780b, hsa-mir-6783, hsa-mir-6784, hsa-mir-6786, hsa-mir-6790, hsa-mir-6791, hsa-mir-6797, hsa-mir-6802, hsa-mir-6803, hsa-mir-6804, hsa-mir-6806, hsa-mir-6812, hsa-mir-6816, hsa-mir-6820, hsa-mir-6826,
hsa-mir-6827, hsa-mir-6831, hsa-mir-6837, hsa-mir-6839, hsa-mir-6843, hsa-mir-6844, hsa-mir-6847, hsa-mir-6848, hsa-mir-6851, hsa-mir-6852, hsa-mir-6853, hsa-mir-6854, hsa-mir-6857, hsa-mir-6859-1, hsa-mir-6859-3, hsa-mir-6862-1, hsa-mir-6862-2, hsa-mir-6866, hsa-mir-6868, hsa-mir-6871, hsa-mir-6874, hsa-mir-6878, hsa-mir-6879, hsa-mir-6884, hsa-mir-6885,
hsa-mir-6888, hsa-mir-6894, hsa-mir-6895, hsa-mir-7106, hsa-mir-7107, hsa-mir-7109, hsa-mir-7111, hsa-mir-7113, hsa-mir-762, hsa-mir-7706, hsa-mir-8057, hsa-mir-8073, hsa-mir-877, hsa-mir-922, hsa-mir-92a-1, hsa-mir-92b, hsa-mir-933, hsa-mir-935, hsa-mir-937, hsa-mir-940, hsa-mir-943, hsa-mir-95, hsa-mir-96, hsa-mir-98
